GO term: mitochondrion inheritance
Species: Saccharomyces cerevisiae S288C
Database: Gene Ontology annotations
Description: The distribution of mitochondria, including the mitochondrial genome, into daughter cells after mitosis or meiosis, mediated by interactions between mitochondria and the cytoskeleton.
Identifier: GO:0000001
Synonyms: mitochondrial inheritance
Parent terms: is a organelle inheritance; is a mitochondrion distribution
Aspect: biological process
Evidence codes: IDA direct assay; IEA electronic annotation; IGI genetic interaction; IMP mutant phenotype

Genes annotated directly (24):
- ABF2 (DNA-binding protein ABF2): involved in, IMP PMID:9581629
- ADY3 (Ady3p): involved in, IGI with GIP1 PMID:17905927; IMP PMID:17905927
- ALO1 (D-arabinono-1,4-lactone oxidase): acts upstream of or within, IGI with MMR1, YPT11 (part of cellular response to oxidative stress) PMID:39775849; IMP (part of cellular response to oxidative stress) PMID:39775849
- ARC15 (Arc15p): involved in, IMP PMID:11248049
- ARP2 (actin-related protein 2): involved in, IMP PMID:11248049
- BUL1 (ubiquitin-ubiquitin ligase BUL1): involved in, IGI with MDM1 PMID:10366593
- DNM1 (dynamin-related GTPase DNM1): involved in, IGI with NUM1 PMID:17336903
- GEM1 (ERMES complex Ca(2+)-binding regulatory GTPase GEM1): involved in, IGI with MMR1 PMID:18245340; IGI with YPT11 PMID:18245340; IMP PMID:18245340
- MDM1 (Mdm1p): involved in, IMP PMID:2202739; IMP PMID:9245780
- MDM12 (ERMES complex subunit MDM12): involved in, IMP PMID:9024686
- MDM20 (Mdm20p): involved in, IGI with TPM1 PMID:9105043; IMP PMID:9105043
- MDM31 (Mdm31p): involved in, IMP PMID:15631992; IEA
- MDM32 (Mdm32p): involved in, IMP PMID:15631992; IEA
- MDM36 (Mdm36p): involved in, IMP PMID:23641071
- MGM1 (dynamin-related GTPase MGM1): involved in, IDA PMID:12707284
- MMR1 (Mmr1p): involved in, IMP PMID:15201867; IGI with GEM1 PMID:18245340; IGI with YPT11 PMID:18245340; IMP PMID:18245340
- MYO2 (myosin 2): involved in, IGI with YPT11 PMID:12391144; IMP PMID:12391144
- NAT3 (peptide alpha-N-acetyltransferase complex B subunit NAT3): involved in, IGI with MDM20 PMID:12808144; IMP PMID:12808144
- NUM1 (Num1p): involved in, IGI with DNM1 PMID:17336903; IMP PMID:23641071
- OLE1 (stearoyl-CoA 9-desaturase): involved in, IMP PMID:2202739
- PHB1 (prohibitin subunit PHB1): involved in, IMP PMID:12882345; IEA
- PHB2 (prohibitin subunit PHB2): involved in, IMP PMID:12882345; IEA
- PTC1 (type 2C protein phosphatase PTC1): involved in, IMP PMID:9529388
- YPT11 (Rab family GTPase YPT11): involved in, IGI with GEM1, MMR1 PMID:18245340; IMP PMID:18245340; IGI with MMR1 PMID:23427260
